Cerebellar mossy fiber
Homo sapiens, Enrichr library Jensen COMPARTMENTS

Set type: proteins located in a subcellular compartment
Resource: http://compartments.jensenlab.org/

Genes (36):
NTF4, NTRK3, DTNBP1, CDH7, KCNIP3, GAL, PDGFB, GRIN1, HTR1A, GRIN2C, GRIN2A, GRIN2B, SEMA3A, LRP5, REG1A, BCS1L, NTF3, NCAN, SLC17A6, CMAS, DTNB, BSN, SYN1, CHRNA4, NTRK2,
CRH, HTR7, SLC32A1, CACNA1A, KCNIP2, KCND3, SLC17A7, KCND2, SYNE2, KCNC1, KCNIP1
